# DLGAP1-AS2

Organism: Homo sapiens
Source: Enrichr library lncHUB lncRNA Co-Expression
Set type: genes whose expression correlates most with the named gene across public RNA-seq samples
Resource: https://amp.pharm.mssm.edu/lnchub/

Genes (100):
- ADAP1 (ArfGAP with dual PH domains 1)
- ADAT2 (adenosine deaminase tRNA specific 2)
- ANAPC7 (anaphase promoting complex subunit 7)
- ANO9 (anoctamin 9)
- ARHGAP8 (Rho GTPase activating protein 8)
- ASCL2 (achaete-scute family bHLH transcription factor 2)
- ATAD3B (ATPase family AAA domain containing 3B)
- AUP1 (AUP1 lipid droplet regulating VLDL assembly factor)
- AXIN2 (axin 2)
- BORA (BORA aurora kinase A activator)
- BUD23 (BUD23 rRNA methyltransferase and ribosome maturation factor)
- CAPN10 (calpain 10)
- CAPN15 (calpain 15)
- CDC25A (cell division cycle 25A)
- CDCA7 (cell division cycle associated 7)
- CDX1 (caudal type homeobox 1)
- CDX2 (caudal type homeobox 2)
- CLCN2 (chloride voltage-gated channel 2)
- COX19 (cytochrome c oxidase assembly factor COX19)
- DAZAP1 (DAZ associated protein 1)
- DDX11 (DEAD/H-box helicase 11)
- DDX55 (DEAD-box helicase 55)
- DDX56 (DEAD-box helicase 56)
- DFFB (DNA fragmentation factor subunit beta)
- DHX34 (DExH-box helicase 34)
- DNAJC2 (DnaJ heat shock protein family (Hsp40) member C2)
- DPH7 (diphthamide biosynthesis 7)
- E2F4 (E2F transcription factor 4)
- EIF2S2 (eukaryotic translation initiation factor 2 subunit beta)
- ENGASE (endo-beta-N-acetylglucosaminidase)
- ENTR1 (endosome associated trafficking regulator 1)
- EPCAM (epithelial cell adhesion molecule)
- EPHB2 (EPH receptor B2)
- EPS8L3 (EPS8 signaling adaptor L3)
- EXOSC8 (exosome component 8)
- FASTKD4 (FASTK mitochondrial RNA regulator 4)
- GPR35 (G protein-coupled receptor 35)
- GPX2 (glutathione peroxidase 2)
- HJURP (Holliday junction recognition protein)
- HMGA1 (high mobility group AT-hook 1)
- HPDL (4-hydroxyphenylpyruvate dioxygenase like)
- IHH (Indian hedgehog signaling molecule)
- KAT2A (lysine acetyltransferase 2A)
- LHFPL5 (LHFPL tetraspan subfamily member 5)
- LSM7 (LSM7 homolog, U6 small nuclear RNA and mRNA degradation associated)
- LY6G6F (lymphocyte antigen 6 family member G6F)
- MAPKAPK5 (MAPK activated protein kinase 5)
- MSH5-SAPCD1 (MSH5-SAPCD1 readthrough (NMD candidate))
- MUTYH (mutY DNA glycosylase)
- NEK3 (NIMA related kinase 3)
- NFE2L3 (NFE2 like bZIP transcription factor 3)
- NOP2 (NOP2 nucleolar protein)
- NPIPB11 (nuclear pore complex interacting protein family member B11)
- NSUN5 (NOP2/Sun RNA methyltransferase 5)
- NUP37 (nucleoporin 37)
- NUTF2 (nuclear transport factor 2)
- ORC2 (origin recognition complex subunit 2)
- ORC6 (origin recognition complex subunit 6)
- PA2G4 (proliferation-associated 2G4)
- PARPBP (PARP1 binding protein)
- PDSS1 (decaprenyl diphosphate synthase subunit 1)
- PIF1 (PIF1 5'-to-3' DNA helicase)
- POLR1C (RNA polymerase I and III subunit C)
- POLR2H (RNA polymerase II, I and III subunit H)
- PRR5-ARHGAP8 (PRR5-ARHGAP8 readthrough)
- PTCD3 (pentatricopeptide repeat domain 3)
- PUS1 (pseudouridine synthase 1)
- R3HDML (R3H domain containing like)
- RANBP1 (RAN binding protein 1)
- RNF43 (ring finger protein 43)
- RPIA (ribose 5-phosphate isomerase A)
- RPL36A (ribosomal protein L36a)
- RPS7 (ribosomal protein S7)
- RPSA (ribosomal protein SA)
- RRP9 (ribosomal RNA processing 9, U3 small nucleolar RNA binding protein)
- SETD6 (SET domain containing 6, protein lysine methyltransferase)
- SKA3 (spindle and kinetochore associated complex subunit 3)
- SLC26A6 (solute carrier family 26 member 6)
- SLC35E4 (solute carrier family 35 member E4)
- SMAGP (small cell adhesion glycoprotein)
- SNRPA (small nuclear ribonucleoprotein polypeptide A)
- SNRPA1 (small nuclear ribonucleoprotein polypeptide A')
- SNRPF (small nuclear ribonucleoprotein polypeptide F)
- SNRPG (small nuclear ribonucleoprotein polypeptide G)
- SP5 (Sp5 transcription factor)
- SPIRE2 (spire type actin nucleation factor 2)
- SRPK1 (SRSF protein kinase 1)
- TGIF1 (TGFB induced factor homeobox 1)
- TIGD1 (tigger transposable element derived 1)
- TIMCC (TIM double twin CX3C motif chaperone)
- TMEM89 (transmembrane protein 89)
- TRABD2A (TraB domain containing 2A)
- TRMT1 (tRNA methyltransferase 1)
- TRMU (tRNA mitochondrial 2-thiouridylase)
- TSEN54 (tRNA splicing endonuclease subunit 54)
- TXN (thioredoxin)
- VSIG10 (V-set and immunoglobulin domain containing 10)
- WDR12 (WD repeat domain 12)
- YAE1 (YAE1 maturation factor of ABCE1)
- YDJC (YdjC chitooligosaccharide deacetylase homolog)
